Organism: Homo sapiens
Source: miEAA, miRTarBase mature

microRNAs (4):
hsa-miR-21-5p, hsa-miR-181b-5p, hsa-miR-181a-5p, hsa-miR-124-3p

microRNA set: TNFRSF11B
